GO term: phagosome maturation
Species: Xenopus tropicalis
Database: Gene Ontology annotations
Description: A process that is carried out at the cellular level which results in the arrangement of constituent parts of a phagosome within a cell. Phagosome maturation begins with endocytosis and formation of the early phagosome and ends with the formation of the hybrid organelle, the phagolysosome.
Identifier: GO:0090382
Parent terms: is a organelle organization
Child terms with annotated genes: phagolysosome assembly (7)
Aspect: biological process
Evidence codes: IEA electronic annotation; ISS sequence or structural similarity

Genes annotated directly (2):
- rab14 (RAB14, member RAS oncogene family): acts upstream of or within, IEA
- mreg (melanoregulin): acts upstream of or within, ISS

Further genes annotated to more specific terms (7):
- chrna2 (cholinergic receptor, nicotinic alpha 2)
- rab38 (RAB38, member RAS oncogene family)
- rab34 (RAB34, member RAS oncogene family)
- srpx (sushi repeat containing protein X-linked)
- rab7a (RAB7A, member RAS oncogene family)
- pikfyve (phosphoinositide kinase, FYVE finger containing)
- rab32 (RAB32, member RAS oncogene family)
